# acrosomal matrix

Organism: Bos taurus
Source: Gene Ontology annotations
Aspect: cellular component
Evidence codes: IBA biological aspect of ancestor; IEA electronic annotation; ISS sequence or structural similarity

A structural framework, or 'dense core' at the interior of an acrosome. May regulate the distribution of hydrolases within the acrosome and their release during the acrosome reaction.

Genes annotated directly (2):
- CYLC1 (cylicin 1): is active in, IBA | located in, IEA; ISS
- DLD (dihydrolipoamide dehydrogenase): located in, IEA

Identifier: GO:0043159
Parent terms: is a cellular anatomical structure; part of acrosomal vesicle; part of vacuole
